Organism: Canis lupus familiaris
Source: Gene Ontology annotations
Aspect: biological process
Evidence codes: IEA electronic annotation

Genes annotated directly (2):
- FADD (Fas associated via death domain): involved in, IEA
- TSC22D3 (TSC22 domain family member 3): involved in, IEA

GO term: negative regulation of activation-induced cell death of T cells
Any process that stops, prevents, or reduces the frequency, rate or extent of activation-induced cell death of T cells.
Identifier: GO:0070236
Synonyms: down regulation of activation-induced cell death of T cells; down-regulation of activation-induced cell death of T cells; downregulation of activation-induced cell death of T cells; negative regulation of activation-induced cell death of T lymphocytes; negative regulation of activation-induced cell death of T-cells; negative regulation of activation-induced cell death of T-lymphocytes
Parent terms: is a negative regulation of immune system process; is a negative regulation of T cell apoptotic process; is a regulation of activation-induced cell death of T cells
Regulates: negatively regulates activation-induced cell death of T cells
